Disease: cerebellar-facial-dental syndrome
Species: Homo sapiens
Database: GenCC gene-disease validity submissions
Identifier: MONDO:0014529

Genes (1):
- BRF1 (BRF1 general transcription factor IIIB subunit): moderate (autosomal recessive, Ambry Genetics); strong (autosomal recessive, Labcorp Genetics (formerly Invitae)) PMID:25561519 PMID:27748960; supportive (autosomal recessive, Orphanet) PMID:25561519; definitive (autosomal recessive, G2P) PMID:25561519 PMID:27748960; 1 more
